Organism: Homo sapiens
Source: miEAA, NPInter mature

microRNAs (12):
hsa-miR-377-3p, hsa-miR-106a-3p, hsa-miR-760, hsa-miR-3681-3p, hsa-miR-216a-3p, hsa-miR-22-3p, hsa-miR-346, hsa-miR-338-3p, hsa-miR-218-1-3p, hsa-miR-92a-1-5p, hsa-miR-326, hsa-miR-1197

microRNA set: LINC00339
